embryonic labial sensory complex
Drosophila melanogaster, Alliance of Genome Resources curated wild-type expression

Developing labial sensory organ that has not yet reached its mature larval state. It starts to become distinct, and the developing neurons form nerves, during stage 13 (Campos-Ortega and Hartenstein, 1997). As foregut structures move inwards, it becomes incorporated into the ventral part of atrium around stage 15 (Campos-Ortega and Hartenstein, 1997).

Identifier: FBbt:00005619
Parent terms: is a dorsal ectoderm derivative; is a sensory cluster; part of dorsal closure embryo

Genes expressed here (48):
- al (aristaless): (embryonic stage 16, RNA in situ); (embryonic stage 13, RNA in situ); 2 more
- ase (asense): (embryonic stage 13, RNA in situ); (embryonic stage 16, RNA in situ); 2 more
- B-H1 (BarH1): (embryonic stage 13, RNA in situ); (embryonic stage 14, RNA in situ); 2 more
- boly (borrelly): (embryonic stage 15, RNA in situ); (embryonic stage 14, RNA in situ); 2 more
- bru3 (bruno 3): (embryonic stage 13, RNA in situ); (embryonic stage 14, RNA in situ); 2 more
- CG12869 (uncharacterized protein): (embryonic stage 16, RNA in situ); (embryonic stage 14, RNA in situ); 2 more
- CG12911 (uncharacterized protein): (embryonic stage 16, RNA in situ); (embryonic stage 13, RNA in situ); 2 more
- CG13318 (uncharacterized protein): (embryonic stage 13, RNA in situ); (embryonic stage 16, RNA in situ); 2 more
- CG13362 (uncharacterized protein): (embryonic stage 14, RNA in situ); (embryonic stage 13, RNA in situ); 2 more
- CG14253 (uncharacterized protein): (embryonic stage 13, RNA in situ); (embryonic stage 14, RNA in situ); 2 more
- CG14868 (uncharacterized protein): (embryonic stage 15, RNA in situ); (embryonic stage 16, RNA in situ); 2 more
- CG18675 (uncharacterized protein): (embryonic stage 14, RNA in situ); (embryonic stage 15, RNA in situ); 2 more
- CG31036 (uncharacterized protein): (embryonic stage 14, RNA in situ); (embryonic stage 16, RNA in situ); 2 more
- CG3618 (uncharacterized protein): (embryonic stage 16, RNA in situ); (embryonic stage 15, RNA in situ); 2 more
- CG4133 (uncharacterized protein): (embryonic stage 16, RNA in situ); (embryonic stage 14, RNA in situ); 2 more
- CG6847 (uncharacterized protein): (embryonic stage 13, RNA in situ); (embryonic stage 15, RNA in situ); 2 more
- CG7381 (uncharacterized protein): (embryonic stage 15, RNA in situ); (embryonic stage 13, RNA in situ); 2 more
- Con (Connectin): (embryonic stage 12, RNA in situ) PMID:1363542
- cpo (couch potato): (embryonic stage 16, RNA in situ); (embryonic stage 14, RNA in situ); 2 more
- Cyp6a13 (Cytochrome P450 6a13): (embryonic stage 16, RNA in situ); (embryonic stage 15, RNA in situ); 2 more
- cyr (cypher): (embryonic stage 13, RNA in situ); (embryonic stage 15, RNA in situ); 2 more
- DCX-EMAP (Doublecortin-domain-containing echinoderm-microtubule-associated protein): (embryonic stage 15, RNA in situ); (embryonic stage 16, RNA in situ); 2 more
- Dnaaf6 (Dynein axonemal assembly factor 6): (embryonic stage 15, RNA in situ); (embryonic stage 16, RNA in situ); 2 more
- dnd (dead end): (embryonic stage 15, RNA in situ); (embryonic stage 13, RNA in situ); 2 more
- e (ebony): (embryonic stage 16, RNA in situ); (embryonic stage 13, RNA in situ); 2 more
- Fatp2 (Fatty acid transport protein 2): (embryonic stage 14, RNA in situ); (embryonic stage 16, RNA in situ); 2 more
- Flo1 (Flotillin 1): (embryonic stage 14, RNA in situ); (embryonic stage 16, RNA in situ); 2 more
- FucT6 (alpha1,6-fucosyltransferase): (embryonic stage 15, RNA in situ); (embryonic stage 16, RNA in situ); 2 more
- Gdi (GDP dissociation inhibitor): (embryonic stage 13, RNA in situ); (embryonic stage 15, RNA in situ); 2 more
- IFT46 (Intraflagellar transport 46): (embryonic stage 16, RNA in situ); (embryonic stage 13, RNA in situ); 2 more
- kat-60L1 (katanin p60-like 1): (embryonic stage 14, RNA in situ); (embryonic stage 15, RNA in situ); 2 more
- Mid1 (Mid1): (embryonic stage 14, RNA in situ); (embryonic stage 15, RNA in situ); 2 more
- nompA (no mechanoreceptor potential A): (embryonic stage 13, RNA in situ); (embryonic stage 14, RNA in situ); 2 more
- Obp56a (Odorant-binding protein 56a): (embryonic stage 16, RNA in situ); (embryonic stage 13, RNA in situ); 2 more
- onecut (onecut): (embryonic stage 14, RNA in situ); (embryonic stage 16, RNA in situ); 2 more
- pros (prospero): (embryonic stage 15, RNA in situ); (embryonic stage 13, RNA in situ); 2 more
- qsm (quasimodo): (embryonic stage 14, RNA in situ); (embryonic stage 13, RNA in situ); 2 more
- qtc (quick-to-court): (embryonic stage 15, RNA in situ); (embryonic stage 13, RNA in situ); 2 more
- Rab3 (Rab3): (embryonic stage 13, RNA in situ); (embryonic stage 15, RNA in situ); 2 more
- rn (rotund): (embryonic stage 16, RNA in situ); (embryonic stage 13, RNA in situ); 2 more
- sbb (scribbler): (embryonic stage 13, RNA in situ); (embryonic stage 14, RNA in situ); 2 more
- sens (senseless): (embryonic stage 13, RNA in situ); (embryonic stage 16, RNA in situ); 2 more
- shg (shotgun): (embryonic stage 13, RNA in situ); (embryonic stage 15, RNA in situ); 2 more
- sNPF-R (short neuropeptide F receptor): (embryonic stage 17, RNA in situ) PMID:12887405; (embryonic stage 16, RNA in situ) PMID:12887405
- sv (shaven): (embryonic stage 16, RNA in situ); (embryonic stage 15, RNA in situ); 2 more
- Tdc1 (Tyrosine decarboxylase 1): (embryonic stage 15, RNA in situ); (embryonic stage 14, RNA in situ); 2 more
- Timp (Tissue inhibitor of metalloproteases): (embryonic stage 13, RNA in situ); (embryonic stage 14, RNA in situ); 2 more
- toe (twin of eyg): (embryonic stage 15, RNA in situ); (embryonic stage 13, RNA in situ); 2 more
